Regulator: mmu-miR-466d-5p
Species: Mus musculus
Database: RegNetwork

Targets (321):
Zfp46, Mbd5, Aftph, Tceal9, Zeb2, Pfn1, B4galnt1, Fut8, Rybp, Nrip3, Rnf220, Otop3, Cd200r1, Zfp618, Smarca2, Vamp5, Gtf2h4, Fbxo44, Atrn, Slc26a7, Klhl13, Stox2, Jade2, Mast1, Tead1,
Fstl4, Ptp4a2, Enox2, Senp7, Fbrs, Arhgap26, Hmbox1, Mal2, Lin28b, Sat1, Spaca1, Usp25, E2f8, Faxc, Trf, 1700010I14Rik, Pigh, Igf2bp2, Rtn1, Cnga4, Ccm2, Neurog2, Trpm3, Akap9, 4930562F07Rik,
Srgap2, Ctbp2, Ltbr, Msi2, Ubtd1, Aldh8a1, Dapk1, Iffo2, Lamc3, Vim, Asic1, Celf4, Kat6a, Srf, Rbm24, Clec4d, Cygb, Il11ra2, Bcl2l12, Dnm1l, Sybu, Mapk10, Psmd3, Mras, Pcdh8,
F730048M01Rik, Amph, Mdga1, Ccdc97, Spin1, Cntn3, Pakap, BC013529, Fam149b, Tlx1, Sertad2, Tmem260, Ctnnd2, Dusp14, Proser1, Tnrc6b, Orai1, Psg21, Dcx, Ajap1, Pafah1b1, Nrxn3, Mnt, Dctn2, Htr2c,
Fndc3a, Elfn2, Smim45, Pced1a, Tubg1, Bean1, Msh6, Zfp827, Zswim6, Scn8a, Uck2, Rspo1, Pik3c2a, Fkbp1b, Nr4a1, Tgfbi, Fhod3, Ipo9, Limd1, Pla2g4a, Marf1, Slc25a12, Sv2a, Tdrkh, Skap1,
Scrt1, Ift122, Gcn1, Stim2, E2f1, D630023F18Rik, Tsc22d3, Dlg1, Zfp36l1, Dmrtc1a, Bptf, Far1, Nmnat2, Gabrb2, Lrrk1, Foxg1, Atp11a, Wnt7a, Nup58, Zfp518b, Dscaml1, Mrpl51, Col25a1, Ppp1r9a, Psme3,
Dab1, Mettl8, Sec14l1, Aqp1, Apbb2, Zbtb4, Cd19, Meaf6, Mstn, Lhx6, Adamts10, Prmt8, Dmd, Myo18a, Mob2, Sox6, Cyria, Snw1, Cdon, Lpp, Dym, Pitpnc1, Pnpla6, Adipor2, Cd163,
Abat, Ank1, Pdp1, Ywhah, Ssbp2, Zfp106, Gabrb3, App, Coq4, Fzd4, Fam110b, Ripply3, Cmya5, Unk, Pwwp3b, Treml2, Slc25a20, Echdc2, Lcn10, Lmcd1, Fign, Fbxo9, Tmem151b, Stat6, Net1,
Opcml, Zswim5, Agbl2, Ubap2l, Vsnl1, 2010106E10Rik, Sla2, Mmaa, Sypl1, Ptgfr, Prss44, Dmac1, Ascl3, Mgrn1, Cd177, Mtf2, Nrxn1, Bfsp2, Gng11, St18, Sin3a, Vps25, Aff3, Col4a1, Nlgn1,
Zfp449, Ceacam20, Slco1a1, Prc1, Coil, Mef2a, Calcoco1, Elovl3, Slc4a4, Phf1, Tnpo3, Calm1, Cacna1a, Ccdc32, Arih1, Lcorl, Tbx15, Rras2, Tmem178b, Zfp704, Nin, Slc26a6, Fubp1, Pilrb2, Blcap,
Hif1an, Fezf1, Slco3a1, Col15a1, Unc5a, Slc16a6, Gpbp1l1, Zfp608, Jarid2, Itga3, Camta1, Prokr2, Wiz, Zfand3, Bcor, Nrk, Gfra2, Golph3l, Gsr, Xpr1, Sbk1, Ankrd40, Barx1, Capn6, Csmd3,
Gsc, Shoc2, Ssh2, Slmap, Mmp20, Flvcr1, Catsper4, Gldc, Chrdl1, Dedd2, Ubr1, Elfn1, Cxcl10, Elavl4, Zfx, Rpl29, Zfp91, Trim9, Ctse, Chn1, Neurod2, Sarnp, Kif3a, Jag2, Elovl5,
Ric8b, Mecp2, Nfil3, Eya1, Eogt, Asb11, Fto, Tardbp, Ccny, Mrps21, Ebf3, Tmc2, Nppc, Abhd17b, Ttc28, 1700025G04Rik, Prrg2, Clcn3, Hivep2, Itgae, Nacc2
